GOBP_POSITIVE_REGULATION_OF_CYTOPLASMIC_STRESS_GRANULE_ASSEMBLY
Homo sapiens, MSigDB 2026.2.Hs, GO biological process

positive regulation of cytoplasmic stress granule assembly

Exact source: GO:0062029

Members (6):
ATG5, BECN1, CAPRIN1, G3BP1, G3BP2, UBAP2L
